Disease: achromatopsia 2
Species: Xenopus laevis
Database: Alliance of Genome Resources disease annotations
Description: An achromatopsia that has material basis in homozygous or compound heterozygous mutation in the CNGA3 gene on chromosome 2q11.
Identifier: DOID:0110007
Synonyms: ACHM2; CNGA3-RELATED RETINOPATHY; RMCH2; Rod monochromacy 2; Rod monochromatism 2; total color blindness
Parent terms: is a autosomal recessive disease; is a achromatopsia
Evidence codes: IEA electronic annotation

Associated genes (2):
- cnga3.L (cyclic nucleotide gated channel alpha 3 L homeolog): implicated via orthology, IEA based on CNGA3 (Hsa)
- cnga3.S (cyclic nucleotide gated channel alpha 3 S homeolog): implicated via orthology, IEA based on CNGA3 (Hsa)
